Organism: Saccharomyces cerevisiae
Source: TFLink, small-scale evidence

Targets (8):
- YBT1 (bile acid-transporting ATPase YBT1): array technology/partial DNA sequence identification by hybridization,northern blot [Yeastract]; PMID 20385592, 24170807, 28912343
- LEU2 (3-isopropylmalate dehydrogenase): array technology/partial DNA sequence identification by hybridization,northern blot [Yeastract]; PMID 20385592, 24170807, 28912343
- PUT1 (proline dehydrogenase): array technology/partial DNA sequence identification by hybridization,chromatin immunoprecipitation array,chromatin immunoprecipitation assay,tag visualisation by enzyme assay [Yeastract]; PMID 3121434, 12399584, 1986247, 28912343, 10629046, 12796300 and 5 more
- BAT1 (branched-chain-amino-acid transaminase BAT1): array technology/partial DNA sequence identification by hybridization,northern blot [Yeastract]; PMID 20385592, 24170807, 28912343
- BAT2 (branched-chain-amino-acid transaminase BAT2): array technology/partial DNA sequence identification by hybridization,chromatin immunoprecipitation assay,northern blot [Yeastract]; PMID 24170807, 20385592, 16880382, 28912343
- LEU1 (3-isopropylmalate dehydratase LEU1): array technology/partial DNA sequence identification by hybridization,northern blot [Yeastract]; PMID 24170807, 20385592, 16880382, 28912343
- MCH5 (riboflavin transporter): array technology/partial DNA sequence identification by hybridization,chromatin immunoprecipitation array,electrophoretic mobility shift assay [Yeastract]; PMID 12399584, 15343339, 20385592, 18940788, 15145054, 16709784 and 1 more
- PUT2 (1-pyrroline-5-carboxylate dehydrogenase): array technology/partial DNA sequence identification by hybridization,chromatin immunoprecipitation array,tag visualisation by enzyme assay [Yeastract]; PMID 3121434, 12399584, 1986247, 10629046, 15343339, 20385592 and 5 more

Transcription factor: PUT3 (Put3p)
